Kinase: OBSCN (obscurin, cytoskeletal calmodulin and titin-interacting RhoGEF)
Species: Homo sapiens
Database: KEA3, HIPPIE library
Content: binding partners from HIPPIE

Interacting proteins (30):
- ANK1 (ankyrin 1)
- ANK2 (ankyrin 2)
- BRCA1 (BRCA1 DNA repair associated)
- CDCA5 (cell division cycle associated 5)
- DNAJB5 (DnaJ heat shock protein family (Hsp40) member B5)
- ESR2 (estrogen receptor 2)
- GAPDH (glyceraldehyde-3-phosphate dehydrogenase)
- H2BC21 (H2B clustered histone 21)
- HESX1 (HESX homeobox 1)
- HNRNPD (heterogeneous nuclear ribonucleoprotein D)
- HNRNPL (heterogeneous nuclear ribonucleoprotein L)
- HSF2 (heat shock transcription factor 2)
- KCTD6 (potassium channel tetramerization domain containing 6)
- LCOR (ligand dependent nuclear receptor corepressor)
- LYPD4 (LY6/PLAUR domain containing 4)
- MOV10 (Mov10 RNA helicase)
- MPG (N-methylpurine DNA glycosylase)
- MYC (MYC proto-oncogene, bHLH transcription factor)
- MYH2 (myosin heavy chain 2)
- NXF1 (nuclear RNA export factor 1)
- PCNA (proliferating cell nuclear antigen)
- PICALM (phosphatidylinositol binding clathrin assembly protein)
- RNF123 (ring finger protein 123)
- RPA1 (replication protein A1)
- SUMO1 (small ubiquitin like modifier 1)
- TCOF1 (treacle ribosome biogenesis factor 1)
- TPR (translocated promoter region, nuclear basket protein)
- TTN (titin)
- UBE2A (ubiquitin conjugating enzyme E2 A)
- VPS18 (VPS18 core subunit of CORVET and HOPS complexes)
